GO term: pyridoxine biosynthetic process
Species: Arabidopsis thaliana
Database: Gene Ontology annotations
Description: The chemical reactions and pathways resulting in the formation of pyridoxine, 2-methyl-3-hydroxy-4,5-bis(hydroxymethyl)pyridine, one of the vitamin B6 compounds.
Identifier: GO:0008615
Synonyms: pyridoxine anabolism; pyridoxine biosynthesis; pyridoxine formation; pyridoxine synthesis
Parent terms: is a pyridoxine metabolic process; is a vitamin B6 biosynthetic process
Aspect: biological process
Evidence codes: IBA biological aspect of ancestor; IEA electronic annotation; TAS traceable author statement

Genes annotated directly (6):
- AT2G46580 (Pyridoxamine 5'-phosphate oxidase family protein): involved in, IEA
- PDX1.1 (pyridoxine biosynthesis 1.1): involved in, IBA
- PDX1.2 (pyridoxine biosynthesis 1.2): involved in, IBA
- PPOX: involved in, IEA
- RSR4 (Aldolase-type TIM barrel family protein): involved in, IBA
- SOS4 (pfkB-like carbohydrate kinase family protein): acts upstream of or within, TAS PMID:11910005
